# Cytotoxic T cell, Undefined

Organism: Mus musculus
Source: CellMarker 2.0
Tissue: Undefined
Condition: normal

Marker genes (18):
- Cd7 (CD7 antigen): company (PMID )
- Cd8a (CD8 subunit alpha): review (PMID 35017482)
- TCR alpha/beta: company (PMID )
- Cd5 (CD5 antigen): company (PMID )
- Mme (membrane metallo endopeptidase): reported as CD10; company (PMID )
- Cd4 (CD4 antigen): company (PMID )
- Il7r (interleukin 7 receptor): reported as CD127; company (PMID )
- Sell (selectin, lymphocyte): reported as CD62L; company (PMID )
- Cd200 (CD200 molecule): company (PMID )
- Cd44 (CD44 antigen): company (PMID )
- CD45RA: company (PMID )
- Ptprc (protein tyrosine phosphatase receptor type C): experiment (PMID 34253061)
- CD8: company (PMID ); experiment (PMID 34253061)
- Cd3e (CD3 antigen, epsilon polypeptide): reported as CD3; company (PMID ); experiment (PMID 34253061)
- Il2ra (interleukin 2 receptor, alpha chain): reported as CD25; company (PMID )
- Flt3 (FMS-like tyrosine kinase 3): company (PMID )
- Cd34 (CD34 antigen): company (PMID )
- Cd38 (CD38 antigen): company (PMID )

Cell Ontology: CL:0000910
Papers: Pneumococcal Extracellular Vesicles Modulate Host Immunity. mBio 2021 (PMID 34253061) | Zero-preserving imputation of single-cell RNA-seq data. Nature communications 2022 (PMID 35017482)
